# MicroRNA MIR500 family

Organism: Homo sapiens
Source: HGNC gene groups

Members (5):
MIR362, MIR500A, MIR500B, MIR501, MIR502

Identifier: HGNC group 1773
Parent terms: subgroup of MicroRNAs (MIR)
